# proteasome core complex, alpha-subunit complex

Organism: Nakaseomyces glabratus CBS 138
Source: Gene Ontology annotations
Aspect: cellular component
Evidence codes: IEA electronic annotation

The proteasome core subcomplex that constitutes the two outer rings of the proteasome core complex. An example of this component is found in Mus musculus.

Genes annotated directly (2):
- PUP2 (proteasome core particle subunit alpha 5): part of, IEA
- CAGL0H06105g: part of, IEA

Identifier: GO:0019773
Parent terms: is a intracellular protein-containing complex; part of proteasome core complex
